# LNZ308-central nervous system

Organism: Homo sapiens
Source: Enrichr library Achilles fitness
Set type: genes whose shRNA knockdown changes the fitness of a cancer cell line more than in other lines
Resource: http://www.broadinstitute.org/achilles

Fitness increased (200):
ABCB11, ABCC13, ACACA, ACCS, ACP7, ADD1, ADGRD2, ADRA2A, AGBL3, AHCYL1, AOC2, ARHGAP24, B4GALT7, BCL2L10, BRI3, CACNA1F, CALM2, CALML5, CBR3, CBS, CCR8, CCT5, CCT6A, CDA, CELA2B,
CENPU, CHAF1A, CHI3L1, CLSTN2, CPLANE2, CSE1L, CTDSP1, CTSG, CX3CL1, CYP17A1, D2HGDH, DCHS1, DDB1, DHX38, DNASE1L2, DYNC1H1, EEF2, EFHC1, EGFL6, EIF3F, ENSA, FOXD3, GAK, GALNS, GBA2,
GCLC, GDPD5, GFUS, GNB1L, GNE, GPR142, GPR146, GREB1, GTPBP3, GTPBP4, GZMM, HES4, HIC1, HK2, HNF4G, HPGDS, HSD17B12, HSDL2, ICAM4, ITGB4, JUP, KIFC1, KLF6, KLK1, KLK8,
KLRB1, KMT2A, KPNA3, LBX1, LHX5, LOC390705, LOC647208, LPAR3, LPAR4, LRCH4, LRP3, LSM3, LSM4, MAN2A2, MAP2K6, ME2, MED14, MED19, MED20, MED28, MICU1, MORC3, MTMR14, MXD3, MXI1,
NDUFB2, NDUFB7, NDUFS7, NECTIN2, NF1, NPHP4, NR2F6, NUB1, NUP205, NXF1, OGFOD2, OIP5, OR1N2, OR2T1, OR2T12, PAFAH1B1, PAQR6, PARP10, PI4KAP1, PI4KAP2, PIK3CD, PLCD3, PLOD1, PMPCA, PNP,
POLG2, POLR2E, PPP1R10, PPP2R3B, PRPF18, PSMA1, PSMA7, PSMB3, PSMB6, PSMD13, PTGS1, PTGS2, PUF60, RAB33A, RAB35, RAC3, RASAL1, RASSF2, RBM8A, RING1, RNF130, RNF145, RNF149, RPP25, RPS10,
RPS10-NUDT3, RPS9, RRAGA, RSAD1, S100A7A, SACS, SCD, SCRT1, SF3B4, SGCB, SKA2, SLA2, SLC16A5, SLC16A8, SLC26A6, SLK, SNRNP27, SNRPB, ST3GAL1, STRN, SUZ12, SYT3, TAS2R45, TBL3, TCN2,
TGFB1I1, TLX1, TNFSF12, TNFSF12-TNFSF13, TNP1, TNPO3, TRAF3, TRIR, TSPO, TTLL4, TYROBP, UBE2L3, URI1, USP40, UTP4, VANGL1, VCP, VPS28, VPS37A, WDR44, WFDC11, ZKSCAN7, ZMYM1, ZNF12, ZNF239

Fitness decreased (78):
- ACVR2B (activin A receptor type 2B)
- AFF4 (ALF transcription elongation factor 4)
- ARNT (aryl hydrocarbon receptor nuclear translocator)
- ATP6V1B1 (ATPase H+ transporting V1 subunit B1)
- BORCS8-MEF2B (BORCS8-MEF2B readthrough)
- BTF3 (basic transcription factor 3)
- C14orf39 (chromosome 14 open reading frame 39)
- CAB39 (calcium binding protein 39)
- CAMKV (CaM kinase like vesicle associated)
- CAP2 (cyclase associated actin cytoskeleton regulatory protein 2)
- CCKBR (cholecystokinin B receptor)
- CDK13 (cyclin dependent kinase 13)
- CDK4 (cyclin dependent kinase 4)
- CDKL3 (cyclin dependent kinase like 3)
- CHD5 (chromodomain helicase DNA binding protein 5)
- CHEK2P2 (CHEK2 pseudogene 2)
- CHRNB2 (cholinergic receptor nicotinic beta 2 subunit)
- CPA4 (carboxypeptidase A4)
- CRYBB2 (crystallin beta B2)
- CYP2R1 (cytochrome P450 family 2 subfamily R member 1)
- DLX3 (distal-less homeobox 3)
- ELAVL1 (ELAV like RNA binding protein 1)
- ENO1 (enolase 1)
- FAHD1 (FAH domain containing oxaloacetate decarboxylase 1)
- HIVEP1 (HIVEP zinc finger 1)
- HOXC11 (homeobox C11)
- IGFBP5 (insulin like growth factor binding protein 5)
- INPP5A (inositol polyphosphate-5-phosphatase A)
- INSM2 (INSM transcriptional repressor 2)
- IPMK (inositol polyphosphate multikinase)
- IRF6 (interferon regulatory factor 6)
- ITGAV (integrin subunit alpha V)
- KDM3B (lysine demethylase 3B)
- MAD1L1 (mitotic arrest deficient 1 like 1)
- MAP3K7CL (MAP3K7 C-terminal like)
- MEF2B (myocyte enhancer factor 2B)
- MGMT (O-6-methylguanine-DNA methyltransferase)
- MSC (musculin)
- MTHFD1 (methylenetetrahydrofolate dehydrogenase, cyclohydrolase and formyltetrahydrofolate synthetase 1)
- NDUFAB1 (NADH:ubiquinone oxidoreductase subunit AB1)
- NPEPPS (aminopeptidase puromycin sensitive)
- NUP58 (nucleoporin 58)
- OR2L3 (olfactory receptor family 2 subfamily L member 3)
- OR51F2 (olfactory receptor family 51 subfamily F member 2)
- PDE11A (phosphodiesterase 11A)
- PDSS1 (decaprenyl diphosphate synthase subunit 1)
- PHF3 (PHD finger protein 3)
- PLAAT1 (phospholipase A and acyltransferase 1)
- PPFIA3 (PPFI scaffold protein A3)
- PPP1R12A (protein phosphatase 1 regulatory subunit 12A)
- PRRG4 (proline rich and Gla domain 4)
- PTDSS2 (phosphatidylserine synthase 2)
- RCN2 (reticulocalbin 2)
- RGL4 (ral guanine nucleotide dissociation stimulator like 4)
- RICTOR (RPTOR independent companion of MTOR complex 2)
- RIMS3 (regulating synaptic membrane exocytosis 3)
- RNF40 (ring finger protein 40)
- RRAGC (Ras related GTP binding C)
- SLC26A2 (solute carrier family 26 member 2)
- SNAPIN (SNAP associated protein)
- SOCS6 (suppressor of cytokine signaling 6)
- SPR (sepiapterin reductase)
- SULT1C4 (sulfotransferase family 1C member 4)
- TAAR2 (trace amine associated receptor 2)
- TAS2R1 (taste 2 receptor member 1)
- TEAD2 (TEA domain transcription factor 2)
- TFAP2C (transcription factor AP-2 gamma)
- TLE1 (TLE family member 1, transcriptional corepressor)
- TXNDC17 (thioredoxin domain containing 17)
- UBL4B (ubiquitin like 4B)
- UVRAG (UV radiation resistance associated)
- VN1R1 (vomeronasal 1 receptor 1)
- ZEB2 (zinc finger E-box binding homeobox 2)
- ZNF432 (zinc finger protein 432)
- ZNF566 (zinc finger protein 566)
- ZNF663P (zinc finger protein 663, pseudogene)
- ZNF737 (zinc finger protein 737)
- ZNF773 (zinc finger protein 773)
